Organism: Homo sapiens
Source: Human Phenotype Ontology gene annotations

Genes with this phenotype in their diseases (1):
- NEXN (nexilin F-actin binding protein): autosomal recessive dilated cardiomyopathy 2M (OMIM:621261, 2/2)

Phenotype: Absent end-diastolic umbilical artery flow
An anomaly that is visualized by umbilical artery Doppler velocimetry. Flow in the umbilical artery should be in the forward direction in normal circumstances. This anomaly is characterized by an absence of flow in the umbilical artery at the end of diastole.
Identifier: HP:0034224
Parent terms: is a Abnormal umbilical artery doppler waveform during pregnancy
